Organism: Mus musculus
Source: Mouse Genome Informatics, Mammalian Phenotype annotations of single-gene genotypes

Genes whose perturbation gives this phenotype (30):
- Cd40lg (CD40 ligand): Cd40lg<tm1Imx>/? PMID:12871426
- Cfh (complement component factor h): Cfh<tm1.1Song>/Cfh<tm1.1Song> PMID:28057640
- Hmox1 (heme oxygenase 1): Hmox1<tm1Mlee>/Hmox1<tm1Mlee> PMID:10207174
- Ahr (aryl-hydrocarbon receptor): Ahr<tm1Gonz>/Ahr<tm1Gonz> PMID:9396142
- Plau (plasminogen activator, urokinase): Plau<tm1Mlg>/Plau<tm1Mlg> PMID:8133887
- P3h2 (prolyl 3-hydroxylase 2): P3h2<tm1Hpb>/P3h2<tm1Hpb> PMID:24368846
- Lat (linker for activation of T cells): Lat<tm4.1Mal>/Lat<tm4.1Mal> PMID:17579183
- Wrn (Werner syndrome RecQ like helicase): Wrn<tm1Led>/Wrn<tm1Led> PMID:16330174
- Plg (plasminogen): Plg<tm1Jld>/Plg<tm1Jld> PMID:7705657; Plg<tm1Jld>/Plg<tm1Jld> PMID:8929539
- Serpinc1 (serine (or cysteine) peptidase inhibitor, clade C (antithrombin), member 1): Serpinc1<tm1Sai>/Serpinc1<tm1Sai> PMID:11018075; Serpinc1<tm1Dwr>/Serpinc1<tm1Dwr> PMID:14592998
- Ptgs2 (prostaglandin-endoperoxide synthase 2): Ptgs2<tm1Unc>/Ptgs2<tm1Unc> PMID:16688111
- Stx8 (syntaxin 8): Stx8<tm2a(EUCOMM)Wtsi>/Stx8<tm2a(EUCOMM)Wtsi> PMID:25404741
- Tfpi (tissue factor pathway inhibitor): Tfpi<tm1Gjb>/Tfpi<tm1Gjb> PMID:9819035
- Spta1 (spectrin alpha, erythrocytic 1): Spta1<sph-ha>/Spta1<sph-ha> PMID:8355480
- Adamts13 (ADAM metallopeptidase with thrombospondin type 1 motif 13): Adamts13<tm1Dgi>/Adamts13<tm1Dgi> PMID:16200209; Adamts13<tm1Myta>/Adamts13<tm1Myta> PMID:16368888
- Fgg (fibrinogen gamma chain): Fgg<tm1Lord>/Fgg<tm1Lord> PMID:15304068
- Stim1 (stromal interaction molecule 1): Stim1<Sax>/Stim1<+> PMID:17965774; Stim1<Gt(RRS558)Byg>/Stim1<Gt(RRS558)Byg> PMID:18559454
- Smad6 (SMAD family member 6): Smad6<tm1Glvn>/Smad6<tm1Glvn> PMID:10655064
- Flna (filamin, alpha): Flna<tm1.2Caw>/Flna<+> PMID:17172441
- Fermt3 (fermitin family member 3): Fermt3<tm1Ref>/Fermt3<tm1Ref> PMID:18278053
- Fshr (follicle stimulating hormone receptor): Fshr<tm1Saco>/Fshr<+> PMID:12193578
- Epcam (epithelial cell adhesion molecule): Epcam<Gt(RST556)Byg>/Epcam<Gt(RST556)Byg> PMID:20046825
- Pdlim7 (PDZ and LIM domain 7): Pdlim7<Gt(OST445990)Lex>/Pdlim7<Gt(OST445990)Lex> PMID:24278323
- Itgb3 (integrin beta 3): Itgb3<tm2Mgin>/Itgb3<tm2Mgin> PMID:18086863
- Pdlim1 (PDZ and LIM domain 1 (elfin)): Pdlim1<Gt(XC262)Byg>/Pdlim1<Gt(XC262)Byg> PMID:22955732; Pdlim1<Gt(IST12013D3)Tigm>/Pdlim1<Gt(IST12013D3)Tigm> PMID:22955732
- F3 (coagulation factor III, tissue factor): F3<tm1Dwr>/F3<tm1Dwr> PMID:15961065; F3<tm1Dwr>/F3<+> PMID:15961065
- Ctsd (cathepsin D): Ctsd<tm1Cptr>/Ctsd<tm1Cptr> PMID:7641679
- Slfn14 (schlafen 14): Slfn14<em1Nvm>/Slfn14<+> PMID:33496736
- Pros1 (protein S (alpha)): Pros1<tm1.1Ansc>/Pros1<tm1.1Ansc> PMID:19567881; Pros1<tm1.2Grl>/Pros1<tm1.2Grl> PMID:19729839
- F5 (coagulation factor V): F5<tm2Dgi>/F5<tm2Dgi> PMID:11110695; F5<tm2Dgi>/F5<+> PMID:11110695; F5<tm2Dgi>/F5<tm2Dgi> PMID:10829076

Further genes annotated to more specific terms (74):
Ank1, Myh6, Sell, F2rl3, Bmal1, Serpind1, Foxp3, Mmrn1, Fads2, Gp1bb, Anxa2, Ptger3, Thbd, Scube1, Gas2l3, Pdgfrb, Sptb, Nos3, Proc, Fundc2, Vwf, Tusc2, Pf4, Serpina10, Mertk,
Fbln5, Sting1, Ppp1r13l, Proz, Mink1, Trex1, Prdx6, Ackr3, Gdf15, Tgfb1, Sema3a, Sult1e1, Pik3c2a, Gas6, P2ry1, Nt5e, Rhbdf1, F2rl2, Nbeal2, Rgs18, Tspan18, Mir1a-2, Kng1, Pik3cg, App,
Yod1, Jup, Mfap2, F2, Nexn, Ptgs1, Alox12, Fbn1, Plat, Apoe, Golm1, Ptgir, E2f3, Gnaz, Ano6, Gpx3, P2ry12, Abca5, Notch3, Rap1b, Cd36, Procr, urehr1, Pex1

Phenotype: abnormal thrombosis
any anomaly in the formation within a tissue or the vascular lumen of a thrombus, an aggregation of coagulated blood containing platelets, fibrin, and entrapped cellular elements
Identifier: MP:0005048
Parent terms: is a abnormal blood coagulation
Child terms with annotated genes: abnormal kidney thrombosis (9); abnormal placental thrombosis (3); abnormal susceptibility to induced thrombosis (52); abnormal cardiac thrombosis (22); abnormal arterial thrombosis (2); abnormal venous thrombosis (4); abnormal lung thrombosis (4); abnormal brain thrombosis (3)
